Organism: Schizosaccharomyces pombe
Source: PomBase single-locus phenotype annotations

Genes whose perturbation gives this phenotype (1):
- sen1 (helicase Sen1): sen1delta (deletion, transcript expression level) PMID:31294478

Phenotype: increased protein localization to chromatin at 3' end of rRNA genes
A cell phenotype observed in the vegetative growth phase of the life cycle in which the localization of a protein to chromatin at the 3' ends of rRNA genes in ribosomal DNA repeat regions is increased.
Identifier: FYPO:0007016
Synonyms: increased protein localisation to chromatin at 3' end of rRNA genes; increased protein localization to chromatin at 3' end of ribosomal RNA genes; increased protein localization to chromatin at 3' end of rRNA genes during vegetative growth; increased protein localization to chromatin at rRNA genes at 3' end
Parent terms: is a increased protein localization to chromatin at rDNA; is a abnormal protein localization to chromatin at 3' end of genes
